phosphatidylinositol 3-kinase/protein kinase B signal transduction
Xenopus tropicalis, Gene Ontology annotations

An intracellular signaling cassette that starts with phosphatidylinositol 3-kinase (PI3K) activation, production of phosphatidylinositol 3-phosphate (PI3P), activation of PDK1, which recruits and ending with the activation of protein kinase B (PKB, also known as Akt). PI3K is activated by cell surface receptors. Note that PTEN is an inhibitor of the pathway.

Identifier: GO:0043491
Synonyms: phosphatidylinositol 3-kinase signaling/protein kinase B signal transduction; PI3K-PKB/Akt pathway; PI3K/Akt signal transduction; PI3K/PKB signal transduction
Parent terms: is a intracellular signaling cassette
Aspect: biological process
Evidence codes: IBA biological aspect of ancestor; IEA electronic annotation; ISS sequence or structural similarity

Genes annotated directly (5):
- mkrn2 (makorin ring finger protein 2): acts upstream of or within, ISS
- nyap1 (neuronal tyrosine-phosphorylated phosphoinositide-3-kinase adaptor 1): acts upstream of or within, IEA | involved in, IBA
- nyap2 (neuronal tyrosine-phosphorylated phosphoinositide-3-kinase adaptor 2): acts upstream of or within, IEA
- pik3cb (phosphatidylinositol-4,5-bisphosphate 3-kinase catalytic subunit beta): acts upstream of or within, IEA | involved in, IBA
- pik3cg (phosphatidylinositol-4,5-bisphosphate 3-kinase catalytic subunit gamma): acts upstream of or within, IEA | involved in, IBA

Genes annotated directly: involved in, IBA (10):
irs1, irs2, irs4, LOC100498409, myo16, pik3c2a, pik3c2b, pik3c2g, pik3ca, pten
